Organism: Mus musculus
Source: Gene Ontology annotations
Aspect: molecular function
Evidence codes: IBA biological aspect of ancestor; IDA direct assay; IEA electronic annotation; ISO sequence orthology

Genes annotated directly (2):
- Ngfr: enables, IDA PMID:10764727; IBA; IEA; ISO
- Nradd: enables, IBA

Further genes annotated to more specific terms (8):
Tnfrsf11a, Eda2r, Tnfrsf10b, Tnfrsf18, Tnfrsf1a, Tnfrsf1b, Tnfrsf4, Fas

GO term: death receptor activity
Combining with an extracellular messenger (called a death ligand), and transmitting the signal from one side of the plasma membrane to the other to initiate apoptotic or necrotic cell death.
Identifier: GO:0005035
Parent terms: is a transmembrane signaling receptor activity
Child terms with annotated genes: tumor necrosis factor receptor activity (7); TRAIL receptor activity (1)
